# Carcinoma, Hepatocellular

Organism: Homo sapiens
Source: Comparative Toxicogenomics Database

Marker or mechanism genes (519):
- IRF2: PMID 22561517
- CDH13: PMID 18425332, 18553387, 28284560
- COMT: PMID 15341023
- RRM2: PMID 18230555, 28284560
- ARID2: PMID 21822264, 22634756
- CSPG4: PMID 28284560
- LRRC59: PMID 30705370
- TFPI2: PMID 17464989, 28284560
- IDH1: PMID 21472284
- GPR158: PMID 28284560
- SLC22A10: PMID 28284560, 30705370
- GNMT: PMID 19146867, 31086990
- ARHGAP11A: PMID 28284560
- EXO1: PMID 28284560
- PTH1R: PMID 28284560
- AKT1 (AKT serine/threonine kinase 1): PMID 32045588
- GDF2: PMID 23936038, 28284560
- NME1 (NME/NM23 nucleoside diphosphate kinase 1): PMID 21472284
- AADAT: PMID 28284560
- KIF4A: PMID 28284560
- PHB1: PMID 21472284
- TERT (telomerase reverse transcriptase): PMID 16651430, 22634754, 25362482, 25822088
- CKAP2L: PMID 28284560
- EREG: PMID 35776891
- MMP2: PMID 20084675
- ERP29: PMID 21472284
- COLEC10: PMID 28284560
- STAB2 (stabilin 2): PMID 28284560
- EGF: PMID 9029167
- CYLD (CYLD lysine 63 deubiquitinase): PMID 21109933
- BID: PMID 15289866
- NEK2 (NIMA related kinase 2): PMID 28284560
- STAT4: PMID 23242368
- TLR4: PMID 27022031
- DNAJC6: PMID 28284560
- CDKN2B: PMID 33010264
- BIRC5: PMID 16086872, 20514400
- CDKN2A: PMID 25822088, 28284560, 33010264
- INPP4B: PMID 29415082
- MYC: PMID 12029619, 15565109, 29698666, 9029167
- SPRTN: PMID 25261934
- TLR9: PMID 24990399
- INS-IGF2: PMID 28284560
- TRIM24: PMID 18026104
- KIF14: PMID 28284560
- SSX1: PMID 28284560
- HOXA10: PMID 28284560
- PBK (PDZ binding kinase): PMID 28284560
- CDC25C: PMID 28284560
- CD274: PMID 22396772
- CCL3: PMID 16284949
- CXCL12: PMID 19363144, 28284560
- RARA: PMID 18026104
- FAM180A: PMID 28284560
- RNF157 (ring finger protein 157): PMID 28284560
- DNASE1L3: PMID 28284560
- ACKR5: PMID 28284560
- KMT2C: PMID 22634756
- GPC3: PMID 16698587, 28284560
- TLR7: PMID 24990399
- ESM1: PMID 28284560
- MT1F: PMID 28284560
- TGFB2: PMID 33010264
- CCNF: PMID 28284560
- TICRR: PMID 28284560
- CEBPA: PMID 16288022, 21785164
- FCN3: PMID 28284560
- LIFR: PMID 28284560
- ARID3A: PMID 35179300
- DLGAP5 (DLG associated protein 5): PMID 28284560
- MCM10: PMID 28284560
- UBE2C: PMID 28284560
- CYP1A2 (cytochrome P450 family 1 subfamily A member 2): PMID 28284560
- HOXD9: PMID 28284560
- ASPG (asparaginase): PMID 28284560
- MYBL2: PMID 28284560
- HERC5: PMID 28919514
- TYMS: PMID 18019677, 18230555
- GAPDH: PMID 16767786, 21472284
- CCL14: PMID 28284560
- EGR2: PMID 28284560
- RRM1: PMID 18230555
- HGFAC: PMID 19363144
- CELSR3: PMID 28284560
- FGF3: PMID 25822088
- CLTRN (collectrin, amino acid transport regulator): PMID 28284560
- MIR520B (microRNA 520b): PMID 29191453
- FANCI: PMID 28284560
- MAD2L1: PMID 28284560, 39316419
- ACACA: PMID 21147110
- PPP1R1A (protein phosphatase 1 regulatory inhibitor subunit 1A): PMID 15010824
- CTSD: PMID 21472284
- CDK4: PMID 26189965
- FABP5: PMID 21472284
- TEDC2 (tubulin epsilon and delta complex 2): PMID 28284560
- KMT2A: PMID 22634756
- TNF: PMID 27022031
- TRIP13: PMID 28284560
- SKA1: PMID 28284560
- PDGFRL: OMIM 114550
- DPYD: PMID 18019677
- PZP: PMID 28284560
- FOS: PMID 28284560, 9029167
- A2M: PMID 15509519
- UROC1: PMID 28284560
- SKP2 (S-phase kinase associated protein 2): PMID 12717389
- COX7B2: PMID 28284560
- MTOR: PMID 21147110
- RSPO3: PMID 28284560
- SKA3: PMID 28284560
- CEBPB: PMID 14563831
- MT1A: PMID 17363595, 19363144
- KRAS: PMID 11286481, 11563603
- GPM6A: PMID 28284560
- FASN: PMID 14563831, 15543204, 21147110
- PDIA3: PMID 21472284
- CCND1: PMID 12029619, 19919837, 22649188, 25822088, 26189965
- PDK4: PMID 28003426
- RIPOR3 (RIPOR family member 3): PMID 28284560
- UMPS: PMID 18230555
- CBR1: PMID 21056497
- SACK1D: PMID 28284560
- IGF2: PMID 12532445, 16092956
- PITPNM3: PMID 28284560
- TOP2A: PMID 28284560
- FOXM1: PMID 15082532, 17173139, 28284560
- TTK: PMID 28284560
- ADAMTS13: PMID 28284560
- ZFP36: PMID 28284560
- CNDP1: PMID 28284560
- ARID1B: PMID 22634756
- PTGS2 (prostaglandin-endoperoxide synthase 2): PMID 11872629, 12024111, 14563831, 16374840, 17510421
- BUB1B: PMID 28284560
- HMMR: PMID 28284560
- PKP1: PMID 21472284
- CAP2: PMID 28284560
- UHRF1: PMID 28284560
- DEPDC5: PMID 21725309
- ANGPTL6: PMID 28284560
- RETREG1: PMID 28284560
- APOF: PMID 28284560
- JUN: PMID 20214788
- SLC26A6: PMID 28284560
- BCO2: PMID 28284560
- GMNN: PMID 28284560
- TST: PMID 21472284
- RTP3: PMID 17693185
- TAGLN2: PMID 21472284
- CYP17A1: PMID 15341023
- DCAF4L2: PMID 28284560
- IGBP1: PMID 21339737
- WDR76: PMID 28284560
- MAGEA1: PMID 28284560
- NOTCH3 (notch receptor 3): PMID 28284560
- VCAM1: PMID 22922871
- UCHL1: PMID 18666234
- SNAI1: PMID 35841383
- YAP1: PMID 29698666
- ZNF23: PMID 21965783
- TP53 (tumor protein p53): PMID 16651430, 19919837
- WDR62: PMID 28284560
- EZH2: PMID 28284560, 34545456
- ANXA4: PMID 21472284
- CCNE1: PMID 12029619, 22634754
- ARID1A: PMID 22561517, 22634756, 22922871
- IQGAP3: PMID 28284560
- MED1: PMID 20007298
- CLEC1B: PMID 28284560
- ASF1B: PMID 28284560
- PGD: PMID 19363144
- IRS2: PMID 16127164
- IL1RN: PMID 28284560
- SOCS2: PMID 28284560
- CCNB2: PMID 28284560
- SLC2A1: PMID 8364915
- MECP2: PMID 26189965
- CDC45: PMID 28284560
- PTEN: PMID 27022031
- E2F1: PMID 12029619, 15565109, 28284560
- MSH5: PMID 28284560
- KIFC1: PMID 28284560
- GDF15: PMID 20512989
- RAC1: PMID 18506888
- NCAPH (non-SMC condensin I complex subunit H): PMID 28284560
- KIF18B: PMID 28284560
- FCN2: PMID 28284560
- PDGFB: PMID 20506153
- FLVCR1: PMID 28284560
- ACSL4: PMID 19363144
- CCR1 (C-C motif chemokine receptor 1): PMID 16284949
- DIRAS3: PMID 28284560
- ADRA1A: PMID 28284560
- GBA3: PMID 28284560
- TALDO1: PMID 19436114
- SRPX: PMID 28284560
- CLEC4M: PMID 28284560
- TCF19: PMID 28284560
- PRDX6: PMID 21472284
- TATDN1: PMID 21472284
- FST: PMID 12203361, 19363144
- MT2A: PMID 17363595, 28284560
- ATP5PD (ATP synthase peripheral stalk subunit d): PMID 21472284
- EPAS1 (endothelial PAS domain protein 1): PMID 26735578
- MICA: PMID 21499248
- KIF15: PMID 28284560
- IGF2R: PMID 15057872
- RB1: PMID 12029619, 14961299
- ITIH3: PMID 19363144
- TONSL: PMID 28284560
- VASN: PMID 25826090
- SLC25A47: PMID 28284560
- TPX2 (TPX2 microtubule nucleation factor): PMID 28284560
- MRO: PMID 28284560
- CYP2C8: PMID 28284560
- GNAZ: PMID 28284560
- MIR769: PMID 36029209
- RAD54L: PMID 28284560
- LPA: PMID 28284560
- AKR1C2 (aldo-keto reductase family 1 member C2): PMID 21472284
- PCK1: PMID 19363144, 28284560
- KIF2C: PMID 28284560
- CD5L: PMID 28284560
- ME1: PMID 21147110
- LCAT: PMID 28284560
- PRDX1: PMID 27517622
- MOGAT2: PMID 28284560
- CETP: PMID 28284560
- PGK1: PMID 21472284
- MT-ND5 (mitochondrially encoded NADH dehydrogenase 5): PMID 2507335
- BSG: PMID 36574092
- TGFB1: PMID 9029167
- HSPA5: PMID 21472284, 29698666
- AURKA: PMID 28284560
- GNAO1: PMID 28284560
- EIF3H: PMID 14578863
- FANCD2: PMID 28284560
- EPS8L3: PMID 28284560
- TACC3: PMID 28284560
- NR1H4: PMID 23811326, 25496033
- IL6: PMID 17615358, 20818158, 26297436, 27022031
- RCAN1: PMID 28284560
- KMT2B: PMID 22634754
- TGFA: PMID 15565109, 9029167
- FGF4: PMID 25822088
- PYCARD: PMID 17471463
- MARCO: PMID 28284560
- NDC80: PMID 28284560
- FBP1: PMID 22039417
- CDK14: PMID 22922871
- DCN: PMID 28284560
- LILRB5: PMID 28284560
- SPC25: PMID 28284560
- MPO: PMID 19731237
- FOXP4-AS1: PMID 34545456
- BUB1: PMID 28284560
- AURKB: PMID 28284560
- IGF2BP1: PMID 28284560
- COPS5: PMID 20698225
- GINS1: PMID 28284560
- ZWINT: PMID 28284560
- CDT1: PMID 28284560
- MIR615: PMID 22819824
- VSIG4: PMID 28284560
- DIPK2B: PMID 28284560
- C14orf180: PMID 28284560
- OLFML2A: PMID 28284560
- ISG15: PMID 28919514
- IL1RAP: PMID 28284560
- TSC1: PMID 21499249
- APCS: PMID 19363144
- PYGL: PMID 2885971
- ADH4: PMID 28284560
- GLUL (glutamate-ammonia ligase): PMID 19363144
- CDCA8: PMID 28284560
- KIF20A: PMID 28284560
- CYP4A11: PMID 28284560
- ACOX1: PMID 12771043, 15565109
- KCNN2: PMID 28284560
- OLFML2B: PMID 28284560
- MAGEC2: PMID 28284560
- APEX1: PMID 25109342
- NKILA: PMID 29481769
- MAPT: PMID 28284560
- ADGRG7 (adhesion G protein-coupled receptor G7): PMID 28284560
- CENPA: PMID 28284560
- ABCB1: PMID 17510421
- SOCS3: PMID 16831601
- CYP39A1: PMID 28284560
- INMT (indolethylamine N-methyltransferase): PMID 28284560
- APC: OMIM 114550
- PIK3CA: OMIM 114550
- MCM2: PMID 28284560
- CCNB1: PMID 28284560
- CDCA3 (cell division cycle associated 3): PMID 28284560
- SOD2 (superoxide dismutase 2): PMID 16767786, 18760346, 19731237, 21472284, 33010264
- ACLY: PMID 21147110
- MTBP: PMID 29765550
- ZIC4: PMID 28284560
- MAT1A: PMID 12060674
- APLN: PMID 28284560
- NUF2: PMID 28284560
- FOSB: PMID 28284560
- UBE2T: PMID 28284560
- CYP2B6: PMID 28284560
- DTL: PMID 28284560
- RPS6KA3 (ribosomal protein S6 kinase A3): PMID 22561517
- STAT1: PMID 22488367
- USP2: PMID 21147110
- GSTP1: PMID 9029167
- HSD3B2: PMID 19363144
- HAO2: PMID 28284560
- FGF19: PMID 25822088
- CDKN3 (cyclin dependent kinase inhibitor 3): PMID 28284560
- TH: PMID 21472284
- EPHX1: PMID 7892276
- MAGEA6: PMID 28284560
- LINC00221: PMID 28284560
- SH3GL1: PMID 33838155
- PKM: PMID 19363144
- MFSD2A: PMID 28284560
- LYVE1: PMID 28284560
- ZIC5: PMID 28284560
- LRAT (lecithin retinol acyltransferase): PMID 28284560
- FATE1: PMID 15580283
- CD34: PMID 28284560
- NEIL3: PMID 28284560
- ACTB: PMID 19363144, 21472284
- SREBF2: PMID 21147110
- CENPE: PMID 28284560
- CDCA5: PMID 28284560
- YTHDF2: PMID 28104805
- CDCA2: PMID 28284560
- ASPM (assembly factor for spindle microtubules): PMID 28284560
- CENPU (centromere protein U): PMID 28284560
- CCNA1: PMID 12029619
- AKR1A1: PMID 32805337
- PKMYT1: PMID 28284560
- CDKN1B: PMID 20698225
- CDKN2C: PMID 28284560
- PLK1: PMID 28284560
- SHH: PMID 26189965
- HMGCR: PMID 21147110, 9207284
- IGF1R: PMID 17441810, 23958494
- ADD1 (adducin 1): PMID 19363144
- KIF23: PMID 28284560
- CCN1: PMID 17699798
- TRAIP: PMID 28284560
- GABRD: PMID 28284560
- PPP4R3C: PMID 28284560
- PARP1: PMID 18695907
- FAM111B: PMID 28284560
- RBMY1A1: PMID 22073224
- UBE2E2 (ubiquitin conjugating enzyme E2 E2): PMID 27914986
- MMP9: PMID 20084675
- HSPA9: PMID 21472284
- FBXL18: PMID 28284560
- CDC20: PMID 28284560
- PITX1: PMID 28284560
- CXCL14 (C-X-C motif chemokine ligand 14): PMID 28284560
- DEPDC1B: PMID 28284560
- MBTPS2: PMID 14563831
- HMGB2: PMID 20851854
- CHAF1B: PMID 28284560
- ACO2: PMID 21472284
- ETFA: PMID 21472284
- ENO1: PMID 21472284
- PHLDA1: PMID 28284560
- SIK2: PMID 34491613
- DBH: PMID 28284560
- CRHBP: PMID 28284560
- GTSE1: PMID 28284560
- RUMY2: PMID 28284560
- COL15A1: PMID 28284560
- BMPER: PMID 28284560
- FDFT1: PMID 21147110
- BTG2: PMID 18393292
- NFE2L2: PMID 22561517
- HJURP: PMID 28284560
- MAGEA3: PMID 28284560
- DEPDC1: PMID 28284560
- USP4: PMID 35841383
- MVK: PMID 21147110
- ADAMTS1: PMID 19514085
- RUNX3: PMID 28458013
- KIF18A: PMID 28284560
- HSPB1: PMID 21472284
- FGFR1: PMID 36029209
- CEP131: PMID 28284560
- SFRP1: PMID 28284560
- ADRA2B: PMID 28284560
- EGR1: PMID 28284560
- SLC2A2: PMID 8364915
- TK1: PMID 28284560
- ECT2: PMID 28284560
- MBTPS1: PMID 14563831
- MMP14: PMID 33010264
- GSTM1: PMID 7892276
- PCLAF: PMID 28284560
- IGF2BP3: PMID 28284560
- KIF11: PMID 28284560
- BCL2L1: PMID 10629087, 11509945
- IGFALS: PMID 28284560
- RACGAP1: PMID 28284560
- CA2: PMID 21472284
- IQGAP2: PMID 20977743
- SOD1: PMID 33010264
- ATM: PMID 19919837
- SNX27: PMID 36029209
- XAGE1B: PMID 28284560
- DUXAP9: PMID 34086387
- SLC22A1: PMID 28284560
- JDP2: PMID 20214788
- HRAS: PMID 20118494, 27517622, 28284560, 8200073, 9311599
- TMEM70: PMID 27914986
- GYS2: PMID 28284560
- BRAF: PMID 27222248
- CFP: PMID 28284560
- CRP: PMID 19363144
- SLIT2: PMID 19100240
- ORC1: PMID 28284560
- SFN: PMID 21472284
- EAF2: PMID 20564326
- APOA1: PMID 21472284
- ESR1: PMID 19363144, 28284560
- ATG7: PMID 29191453
- PTTG1: PMID 28284560
- HGF: PMID 11896611, 9932610
- TGM3: PMID 28284560
- CDK1: PMID 28284560
- SERPINA1 (serpin family A member 1): PMID 21472284, 6258829
- CSRNP1: PMID 28284560
- SCAP: PMID 14563831
- CYP2E1: PMID 15162526
- EGFR: PMID 9029167
- NLRC3: PMID 30081150
- CSMD1: PMID 28284560
- OIT3: PMID 28284560
- HMMR-AS1: PMID 35179300
- KBTBD11: PMID 28284560
- IQGAP1 (IQ motif containing GTPase activating protein 1): PMID 20977743
- AXIN1: PMID 25822088
- MELK: PMID 28284560
- MIR637: PMID 36029209
- PRDX2: PMID 21472284
- CAT: PMID 33010264
- RPS6: PMID 21147110
- HOXA13: PMID 28284560
- CNTNAP4: PMID 28284560
- NR1H2: PMID 21147110
- UBD: PMID 19363144
- CPEB3: PMID 28284560
- GLI1: PMID 26189965
- PLXDC1: PMID 28284560
- GJB1: PMID 17978847
- ABCB4: PMID 22022477
- CXCL8 (C-X-C motif chemokine ligand 8): PMID 12432545, 35776891
- CEBPD: PMID 14563831
- LRRC1: PMID 28284560
- THY1: PMID 28284560
- NNMT: PMID 28284560
- NUSAP1: PMID 28284560
- HOTAIR: PMID 21327457
- LOXL3: PMID 35841383
- CEP55: PMID 28284560
- MLXIPL: PMID 21147110
- C9: PMID 19363144, 28284560
- IRS1: PMID 1311924, 23958494
- IGF1 (insulin like growth factor 1): PMID 28284560
- CENPW (centromere protein W): PMID 28284560
- TTC36: PMID 28284560
- TROAP: PMID 28284560
- CLEC4G: PMID 28284560
- GHR: PMID 28284560
- ANLN: PMID 28284560
- KDM8: PMID 28284560
- MIR455: PMID 35286011
- HAMP (hepcidin antimicrobial peptide): PMID 28284560
- PNPT1 (polyribonucleotide nucleotidyltransferase 1): PMID 21472284
- CDC6: PMID 28284560
- CTNNB1: PMID 20118494, 21147764, 25822088, 27738331, 28284560
- CD163: PMID 28284560
- STMN1: PMID 28284560
- SCD: PMID 21147110
- MKI67 (marker of proliferation Ki-67): PMID 28284560
- PARK7: PMID 21472284
- AFP (alpha fetoprotein): PMID 15276417, 24012840, 28284560, 32961231, 9029167
- PRC1: PMID 28284560
- ZC3H12D: PMID 34545456
- NCAPG: PMID 28284560
- CENPM: PMID 28284560
- CENPF: PMID 28284560
- ROBO1: PMID 28284560
- MALAT1: PMID 26735578
- PTK2: PMID 14578863
- NR0B2: PMID 23811326
- PAMR1: PMID 28284560
- TSLP: PMID 28284560
- SREBF1: PMID 14563831, 21147110
- MET: PMID 32045588
- CYP1A1: PMID 15341023
- ECM1: PMID 28284560
- TIMD4: PMID 28284560
- PLAC8: PMID 28284560
- ZIC2 (Zic family zinc finger 2): PMID 28284560
- AKR1B10: PMID 21472284
- ARHGEF39: PMID 28284560
- VIPR1: PMID 28284560
- PLVAP: PMID 28284560
- CP: PMID 19229483
- CCBE1: PMID 28284560
- TCIM: PMID 28284560
- F2: PMID 2821104
- EHD3: PMID 28284560
- RND3: PMID 28284560
- E2F8: PMID 28284560
- MT1E: PMID 28284560
- CASP8: OMIM 114550
- NAT2: PMID 28284560
- HHIP: PMID 18559595

Therapeutic target genes (19):
- ACE (angiotensin I converting enzyme): PMID 16328049
- AR (androgen receptor): PMID 18639551
- BCL2L1 (BCL2 like 1): PMID 10629087, 11509945
- BIRC5 (baculoviral IAP repeat containing 5): PMID 16086872, 20514400
- CD276 (CD276 molecule): PMID 16217749
- CXCL8 (C-X-C motif chemokine ligand 8): PMID 12432545, 35776891
- HTATIP2 (HIV-1 Tat interactive protein 2): PMID 16799960
- IFNA1 (interferon alpha 1): PMID 17088986, 17971768, 18665156
- LETM1 (leucine zipper and EF-hand containing transmembrane protein 1): PMID 23392203
- MIR3663 (microRNA 3663): PMID 33838155
- MIR539 (microRNA 539): PMID 27717846
- MIR885 (microRNA 885): PMID 27738331
- NFKBIA (NFKB inhibitor alpha): PMID 22022477
- PPARG (peroxisome proliferator activated receptor gamma): PMID 16374840
- SERPINA4 (serpin family A member 4): PMID 19709125
- SLC5A5 (solute carrier family 5 member 5): PMID 15347726, 15520214
- THEM4 (thioesterase superfamily member 4): PMID 23392203
- TNFSF10 (TNF superfamily member 10): PMID 17326159
- TP53 (tumor protein p53): PMID 16651430, 19919837

Identifier: MESH:D006528
